Gene list: Brain stem cancer
Species: Homo sapiens
Database: Enrichr library Rare Diseases GeneRIF Gene Lists
Set type: genes associated with a disease
Resource: https://www.ncbi.nlm.nih.gov/gene/about-generif

Genes (122):
ABCB1, ABCG2, ACVR1, ADAM17, AKT1, ALDH1A1, ALDH1A3, ATM, BCL2, BDNF, BMI1, BRAF, CCN2, CCND1, CD274, CD44, CDC20, CDKN1A, CHI3L1, CPLANE1, CTNNB1, CXCL12, CXCR4, EGFR, EPAS1,
EZH2, FOXG1, FOXM1, FOXO3, FUT4, GFAP, GJA1, GLI1, GLIPR1, GSK3B, H3-3A, H3C2, HES1, HIF1A, HOXA10, ID1, ID4, IDH1, IL6, ITGB1, JAG1, KDM6B, KDR, KIT, KRAS,
LGR5, LIN28A, MAPT, MDM2, MELK, MET, MGMT, MIF, MIR145, MIR148A, MIR21, MIR218-1, MIR326, MIR34A, MIRLET7A1, MMP2, MMP9, MSI1, MTOR, MYC, MYCN, NANOG, NES, NFE2L2, NFIX,
NFKB1, NGFR, NOS2, NOTCH1, NR2E1, NTN1, NTRK2, OLIG2, OTX2, PAX6, PDCD10, PDGFA, PDGFRA, PIK3CA, PML, POU5F1, PPM1D, PPP2CA, PROM1, PTEN, PTK2, PTPN11, RB1, REST, SHH,
SIRT1, SOX2, SOX9, SPP1, STAT3, TEK, TERT, TGFB1, TGM2, THY1, TNC, TP53, TRIM3, TRPV1, TSC1, TSC2, VEGFA, WNT5A, YAP1, YBX1, ZEB1, ZFX
